Organism: Macaca mulatta
Source: Gene Ontology annotations
Aspect: molecular function
Evidence codes: IEA electronic annotation

Genes annotated directly (2):
- PCCA (propionyl-CoA carboxylase subunit alpha): enables, IEA
- HLCS (holocarboxylase synthetase): enables, IEA

GO term: biotin binding
Binding to biotin (cis-tetrahydro-2-oxothieno(3,4-d)imidazoline-4-valeric acid), the (+) enantiomer of which is very widely distributed in cells and serves as a carrier in a number of enzymatic beta-carboxylation reactions.
Identifier: GO:0009374
Synonyms: vitamin B7 binding; vitamin H binding
Parent terms: is a vitamin binding; is a monocarboxylic acid binding; is a heterocyclic compound binding; is a sulfur compound binding
